# sebaceous gland cell differentiation

Organism: Rattus norvegicus
Source: Gene Ontology annotations
Aspect: biological process
Evidence codes: ISO sequence orthology

The process in which a relatively unspecialized epidermal cell acquires the specialized features of a sebaceous gland cell.

Genes annotated directly (2):
- Fa2h (fatty acid 2-hydroxylase): acts upstream of or within, ISO
- Gata6 (GATA binding protein 6): involved in, ISO

Identifier: GO:0001949
Parent terms: is a epidermal cell differentiation; part of sebaceous gland development
